Organism: Gallus gallus
Source: Gene Ontology annotations
Aspect: biological process
Evidence codes: IBA biological aspect of ancestor; IEA electronic annotation

Genes annotated directly (4):
- TLCD2 (TLC domain containing 2): involved in, IBA
- TLCD1 (TLC domain containing 1): involved in, IBA; IEA
- SPTBN1 (spectrin beta, non-erythrocytic 1): involved in, IEA
- ANK3 (ankyrin 3): involved in, IEA

Further genes annotated to more specific terms (25):
CHMP6, CAV1, CHMP3, EMP2, CAV3, LEMD2, SPAST, CDH2, CHMP2B, CHMP7, CHMP4B, ILK, BROX, CHMP4C, PACSIN2, CHMP1B, LEMD3, ANKLE2, CHMP2A, HDAC3, CAV2, UGCG, LRP4, RFTN1, CHMP5

GO term: membrane assembly
The aggregation, arrangement and bonding together of a set of components to form a membrane.
Identifier: GO:0071709
Parent terms: is a cellular component assembly; is a membrane organization; part of membrane biogenesis
Child terms with annotated genes: membrane raft assembly (7); nuclear membrane reassembly (14); postsynaptic membrane assembly (2); presynaptic membrane assembly (1); cornified envelope assembly (2)
